Set: n-glycan processing
Species: Homo sapiens
Database: Harmonizome dataset GO Biological Process Annotations 2015
Description: The conversion of N-linked glycan (N = nitrogen) structures from the initially transferred oligosaccharide to a mature form, by the actions of glycosidases and glycosyltransferases. The early processing steps are conserved and play roles in glycoprotein folding and trafficking. (Gene Ontology, GO_0006491)
Link: http://amigo.geneontology.org/amigo/term/GO:0006491
Set type: biological process

Genes (10):
FUT8, GNPTG, MAN1A2, MAN2A1, MGAT4A, MGAT4B, PRKCSH, ST8SIA2, ST8SIA3, ST8SIA4
